# sicilian

Organism: Homo sapiens
Source: Harmonizome dataset GeneRIF Biological Term Annotations
Set type: biological term
Association: gene-biological term associations from literature-supported statements describing functions of genes
Measurement: association by literature curation

Genes (11):
- BRCA1 (BRCA1 DNA repair associated)
- CFTR (CF transmembrane conductance regulator)
- CYP21A2 (cytochrome P450 family 21 subfamily A member 2)
- F7 (coagulation factor VII)
- GJB2 (gap junction protein beta 2)
- PLA2G7 (phospholipase A2 group VII)
- SCGB3A2 (secretoglobin family 3A member 2)
- SPANXB1 (SPANX family member B1)
- SPANXC (SPANX family member C)
- TLR4 (toll like receptor 4)
- TNF (tumor necrosis factor)
